negative regulation of placenta blood vessel development
Rattus norvegicus, Gene Ontology annotations

Any process that stops, prevents or reduces the frequency, rate or extent of placenta blood vessel development.

Identifier: GO:0110081
Parent terms: is a negative regulation of developmental process; is a regulation of placenta blood vessel development
Regulates: negatively regulates placenta blood vessel development
Aspect: biological process
Evidence codes: ISO sequence orthology

Genes annotated directly (1):
- Mir16-2 (microRNA 16-2): involved in, ISO
